NAD+ catabolic process
Mus musculus, Gene Ontology annotations

The chemical reactions and pathways resulting in the breakdown of nicotinamide adenine dinucleotide (NAD+), a coenzyme that interconverts with its reduced form, NADH, in many redox and catabolic reactions.

Identifier: GO:0019677
Synonyms: NAD (oxidized) catabolic process; NAD (oxidized) catabolism; NAD (reduced) catabolic process; NAD (reduced) catabolism; NAD breakdown; NAD catabolic process
Parent terms: is a purine nucleotide catabolic process; is a pyridine nucleotide catabolic process; is a NAD+ metabolic process
Aspect: biological process
Evidence codes: IBA biological aspect of ancestor; IDA direct assay; IEA electronic annotation; IMP mutant phenotype; ISO sequence orthology

Genes annotated directly (7):
- Parp14 (poly (ADP-ribose) polymerase family, member 14): involved in, IMP PMID:23956424; ISO PMID:27796300
- Nudt17 (nudix hydrolase 17): involved in, IBA
- Art2b (ADP-ribosyltransferase 2b): involved in, IDA PMID:11011142
- Nudt12 (nudix hydrolase 12): acts upstream of or within, ISO PMID:12790796 | involved in, IBA; IEA; ISO
- Sarm1 (sterile alpha and HEAT/Armadillo motif containing 1): involved in, IMP PMID:27735788; IDA PMID:28334607; IMP PMID:32312889; IBA; 2 more
- Aox1 (aldehyde oxidase 1): involved in, IDA PMID:4256441
- Nnmt (nicotinamide N-methyltransferase): involved in, IMP PMID:24717514
